Human T-cell lymphotropic virus type 1 (african isolate): curated Gene Ontology annotations
Source: UniProt-GOA
Evidence codes: IPI physical interaction; ISS sequence or structural similarity

host cell cytoplasm (cellular component, GO:0030430)
- tax (Protein Tax-1): located in, ISS

host cell nucleus (cellular component, GO:0042025)
- tax: located in, ISS

protein binding (molecular function, GO:0005515)
- tax: enables, IPI with UniProtKB:Q14160 PMID:24550280
